ZNF483 (zinc finger protein 483)
Homo sapiens, TransmiR v3, ChIP-seq

Level 1: binding at a predicted promoter (8):
- hsa-mir-6859-2
- hsa-mir-4793
- hsa-mir-10396a
- hsa-mir-7-3
- hsa-mir-1302-10
- hsa-mir-3648-2
- hsa-mir-12136
- hsa-mir-4728

Level 2: binding at a promoter supported by high-throughput data (7):
- hsa-mir-4485
- hsa-mir-5000
- hsa-mir-6781
- hsa-mir-877
- hsa-mir-2909
- hsa-mir-6859-3
- hsa-mir-5001
